indolalkylamine biosynthetic process (GO:0046219)
Homo sapiens, miEAA, GO Annotations indirect mature

microRNAs (1):
hsa-miR-183-5p
